Organism: Caenorhabditis elegans
Source: WormBase phenotype annotations

Genes whose perturbation gives this phenotype (4):
- ceh-20 (Homeobox protein ceh-20): (allele) WBPaper00028766
- egl-15 (Myoblast growth factor receptor egl-15;receptor protein-tyrosine kinase): (allele) WBPaper00006107; (allele) WBPaper00036021
- egl-17 (uncharacterized protein): (allele) WBPaper00002741; (allele) WBPaper00006107; (allele) WB:WBVar00143911
- mab-5 (Homeobox protein mab-5): (allele) WBPaper00000913

Phenotype: SM migration variant
Variations in the movement of sex myoblasts compared to control animals. In C. elegans, the larval SM migrate anteriorly to the precise center of the developing hermaphrodite gonad.
Identifier: WBPhenotype:0000245
Parent terms: is a anterior cell migration defective
